Organism: Homo sapiens
Source: Harmonizome dataset HMDB Metabolites of Enzymes
Set type: metabolite
Association: protein-metabolite associations by manual literature curation
Measurement: association by literature curation

Genes (34):
- SLC27A1 (solute carrier family 27 member 1)
- MTTP (microsomal triglyceride transfer protein)
- CD36 (CD36 molecule (CD36 blood group))
- PNLIPRP1 (pancreatic lipase related protein 1)
- LIPC (lipase C, hepatic type)
- CETP (cholesteryl ester transfer protein)
- MOGAT1 (monoacylglycerol O-acyltransferase 1)
- APOE (apolipoprotein E)
- APOB (apolipoprotein B)
- MOGAT2 (monoacylglycerol O-acyltransferase 2)
- CPT2 (carnitine palmitoyltransferase 2)
- APOC3 (apolipoprotein C3)
- LIPG (lipase G, endothelial type)
- CES1 (carboxylesterase 1)
- MGLL (monoglyceride lipase)
- APOA1 (apolipoprotein A1)
- LIPE (lipase E, hormone sensitive type)
- PNPLA3 (patatin like domain 3, 1-acylglycerol-3-phosphate O-acyltransferase)
- LPL (lipoprotein lipase)
- CPT1B (carnitine palmitoyltransferase 1B)
- CEL (carboxyl ester lipase)
- LIPA (lipase A, lysosomal acid type)
- PNLIPRP2 (pancreatic lipase related protein 2 (gene/pseudogene))
- DGAT1 (diacylglycerol O-acyltransferase 1)
- PNLIP (pancreatic lipase)
- CPT1A (carnitine palmitoyltransferase 1A)
- P4HB (prolyl 4-hydroxylase subunit beta)
- MOGAT3 (monoacylglycerol O-acyltransferase 3)
- PNPLA4 (patatin like domain 4, phospholipase and triacylglycerol lipase)
- APOA5 (apolipoprotein A5)
- DGAT2 (diacylglycerol O-acyltransferase 2)
- APOA4 (apolipoprotein A4)
- PLB1 (phospholipase B1)
- LIPF (lipase F, gastric type)

Gene list: TG(20:1(11Z)/20:5(5Z,8Z,11Z,14Z,17Z)/20:3n6)
Link: http://www.hmdb.ca/metabolites/HMDB50801
